Organism: Danio rerio
Source: FishEnrichr library GO Cellular Component 2018
Set type: genes annotated to a Gene Ontology cellular component

Genes (14):
capza1a, capza1b, hip1, hip1rb, si:dkey-197j19, wasa, wasb, wasla, waslb, wipf1a, wipf1b, wipf2a, wipf2b, wipf3

Gene list: actin cortical patch (GO:0030479)
